Gene set: TRPM4
Species: Homo sapiens
Database: Harmonizome dataset Pathway Commons Protein-Protein Interactions
Description: transient receptor potential cation channel, subfamily M, member 4. The protein encoded by this gene is a calcium-activated nonselective ion channel that mediates transport of monovalent cations across membranes, thereby depolarizing the membrane. The activity of the encoded protein increases with increasing intracellular calcium concentration, but this channel does not transport calcium. Two transcript variants encoding different isoforms have been found for this gene. [provided by RefSeq, Aug 2010] (NCBI Entrez Gene Database, 54795)
Link: http://www.ncbi.nlm.nih.gov/gene/54795
Set type: interacting protein
Association: protein-protein associations from low-throughput or high-throughput protein-protein interaction data
Measurement: association by data aggregation

Genes (2):
- PRKCA (protein kinase C alpha)
- UBC (ubiquitin C)
